GO term: peroxiredoxin activity
Species: Canis lupus familiaris
Database: Gene Ontology annotations
Description: Catalysis of the reaction: [protein]-dithol + ROOH = [protein]-disulfide + H2O + ROH.
Identifier: GO:0051920
Synonyms: PRDX activity; Prx activity
Parent terms: is a peroxidase activity
Child terms with annotated genes: thioredoxin-dependent peroxiredoxin activity (12)
Aspect: molecular function
Evidence codes: IEA electronic annotation

Genes annotated directly: enables, IEA (10):
A0A8I3N0Y4, A0A8I3NHE7, A0A8I3NJR8, A0A8I3NP28, A0A8I3NXE5, PRDX1, PRDX2, PRDX3, PRDX4, PRDX6

Further genes annotated to more specific terms (3):
A0A8I3S5X5, PRDX5, A0A8I3PI24
